PMC7069022-Table 1.xlsx-MYCN Cor Microarray Analysis-GENE MYCN
Homo sapiens, Enrichr library Rummagene transcription factors

Study: PMC7069022
Set type: gene sets mined from supplementary tables of open-access papers
Resource: https://rummagene.com/

Genes (361):
ABCA12, ACBD7, ACVR2B, ADAM22, ADGRA3, ALDH18A1, ALK, ANLN, ANP32B, ARHGAP11A, ASCL1, ASPM, ATAD2, ATAD5, ATP11C, AURKA, AURKB, BAZ1A, BIRC5, BLM, BRCA1, BRCA2, BRIP1, BUB1, BUB1B,
BZW2, CAMKV, CCDC138, CCDC14, CCDC15, CCDC150, CCDC77, CCNA2, CCNB1, CCNB1IP1, CCNB2, CD24, CDC25A, CDC45, CDC6, CDCA2, CDCA4, CDCA5, CDCA7, CDCA7L, CDK1, CDKN3, CDON, CENPE, CENPF,
CENPH, CENPI, CENPK, CENPM, CENPO, CENPP, CENPU, CENPV, CEP128, CEP44, CEP55, CHAF1A, CHEK1, CHRNA5, CIP2A, CKAP2, CKAP2L, CKS2, CLMP, CPAP, CPNE7, CPXM1, DBF4, DCX, DDIAS,
DDX1, DDX10, DDX11, DDX11L8, DDX12P, DEPDC1, DEPDC1B, DHFR, DHFR2, DIAPH3, DLGAP5, DLX5, DNAJC5G, DSCC1, DTL, ECT2, ERBB4, ERCC6L, EXO1, EYA1, EYA4, EZH2, FAM13A, FAM216A, FANCA,
FANCB, FANCD2, FANCI, FANCM, FBXO5, FGF14, FIGNL1, FOXM1, FUT9, GAL, GDAP1L1, GEN1, GINS1, GINS2, GJC1, GLDC, GLRA2, GMNN, GRIA2, GRIA4, GTSE1, H1-2, H1-3, H1-4, H1-5,
H2AC20, H2AC21, H2AC25, H2AC4, H2AC7, H2AC8, H2BC13, H2BC5, H3C13, H3C14, H3C15, H3C2, H4C1, H4C11, H4C12, H4C13, H4C14, H4C15, H4C16, H4C2, H4C3, H4C4, H4C5, H4C6, H4C8,
H4C9, HAUS6, HDAC2, HELLS, HHIP, HJURP, HMGB2, HMGB3, HMMR, HOXD10, HPDL, HS6ST2, ICA1, IGF2BP1, IMPDH2, ISL1, ITGB1BP2, JPH1, KCNH5, KCNH8, KCNT2, KIF11, KIF14, KIF15, KIF18A,
KIF20A, KIF20B, KIF23, KIF2C, KIF4A, KIF4B, KLHL13, KLHL23, KNL1, KNTC1, KRABD5, LGR5, LIN28B, LMNB1, LMO3, LRRC7, LRRN1, MAB21L1, MACROH2A2, MAD2L1, MCM10, MCM2, MCM3, MCM4, MCM5,
MCM6, MCM7, MCM8, MELK, MIS18A, MIS18BP1, MKI67, MMS22L, MND1, MSANTD3-TMEFF1, MSH2, MTHFD2, MYB, MYBL2, MYCN, N4BP2, NAALAD2, NARS2, NBAS, NCAN, NCAPD2, NCAPD3, NCAPG, NCAPG2, NCAPH,
NDC80, NEIL3, NETO2, NFIB, NFXL1, NHLH2, NME1, NUF2, NUP35, NUSAP1, ODC1, ORC6, PAICS, PARPBP, PAXBP1, PBK, PCLAF, PCNA, PHGDH, PLK1, PLK4, POGLUT2, POLA1, POLA2, POLE,
POLE2, POLQ, PPAT, PPEF1, PRC1, PRIM1, PRR11, PRSS12, PSAT1, PTMA, PTTG1, PTTG2, PTTG3P, PUS7, PYGO1, RACGAP1, RAD51, RAD51AP1, RAD54B, RCOR2, RFC3, RFC4, RHOBTB3, RNASEH2A, RPL18A,
RPL31, RPL39, RPS13, RPS3A, RPS5, RPS6KA6, RPS7, RRM2, RRP1B, RTKN2, RUMY1, RUMY2, RUMY3, RUMY4, SACK1D, SCML2, SERTAD4, SGO1, SH3GL3, SHCBP1, SINHCAF, SKA1, SKA3, SLC16A1, SLC30A3,
SLC44A5, SLC4A7, SLC6A15, SLCO5A1, SLF1, SLIT1, SLITRK1, SMARCC1, SMC2, SMC4, SNRPD1, SNRPE, SPAG5, SPC24, SPC25, SRPK1, SUV39H2, TAF1D, TET1, TEX15, TIAM1, TICRR, TIMELESS, TMA16, TMEFF1,
TMEM131L, TMEM97, TMPO, TMSB15A, TOP2A, TOX, TPX2, TRIP13, TTK, TWIST1, TYMS, UBE2C, UBE2S, UBE2T, UHRF1, UNC5C, UNC79, VASH2, VRK1, WDHD1, WDR76, XRCC2, ZGRF1, ZMAT4, ZNF136,
ZNF239, ZNF286A, ZNF286B, ZNF367, ZNF493, ZNF536, ZNF600, ZNF670, ZNF711, ZNF880, ZWINT
